Organism: Rattus norvegicus
Source: Alliance of Genome Resources disease annotations
Evidence codes: IEA electronic annotation

Associated genes (2):
- Tnpo1 (transportin 1): implicated via orthology, IEA based on Tnpo (Dme)
- Tnpo2 (transportin 2): implicated via orthology, IEA based on TNPO2 (Hsa), Tnpo (Dme)

Disease: intellectual developmental disorder with hypotonia, impaired speech, and dysmorphic facies
An autosomal dominant intellectual developmental disorder that is characterized by global developmental delay with impaired intellectual development and poor or absent speech, hypotonia, ophthalmologic abnormalities, and nonspecific dysmorphic features, and that has material basis in heterozygous mutation in the TNPO2 gene on chromosome 19p13.
Identifier: DOID:0081262
Synonyms: IDDHISD; TNPO2-related condition
Parent terms: is a autosomal dominant intellectual developmental disorder; is a Facies; is a Language Development Disorders; is a Muscle Hypotonia
